Paralysis
Homo sapiens, Rat Genome Database disease ontology annotations

A general term most often used to describe severe or complete loss of muscle strength due to motor system disease from the level of the cerebral cortex to the muscle fiber. This term may also occasionally refer to a loss of sensory function. (From Adams et al., Principles of Neurology, 6th ed, p45)

Identifier: DOID:9005246
Synonyms: Palsies; Palsy; Paralyses; Plegia; Plegias; Todd's Paralysis
Parent terms: is a Neurologic Manifestations
Child terms with annotated genes: hemiplegia (17); gastroparesis (16); quadriplegia (20); facial paralysis (17); ophthalmoplegia (78); paraplegia (325); Respiratory Paralysis (1); Vocal Cord Paralysis (19); ARTHROGRYPOSIS, PERTHES DISEASE, AND UPWARD GAZE PALSY (1)
Further genes annotated only to more specific terms: 450
Evidence codes: EXP inferred from experiment; ISO sequence orthology

Genes annotated directly (12):
- APP (amyloid beta precursor protein): EXP from CTD PMID:16122394
- ATP7A (ATPase copper transporting alpha): EXP from CTD PMID:22815746
- BCHE (butyrylcholinesterase): EXP from CTD PMID:1218179
- CHRND (cholinergic receptor nicotinic delta subunit): EXP from CTD PMID:18694773
- INS (insulin): EXP from CTD PMID:7433326
- MOG (myelin oligodendrocyte glycoprotein): EXP from CTD PMID:23547115
- PARP1 (poly(ADP-ribose) polymerase 1): EXP from CTD PMID:15696051
- PYGM (glycogen phosphorylase, muscle associated): ISO PMID:8769807
- SIRT1 (sirtuin 1): EXP from CTD PMID:23547115
- SOD1 (superoxide dismutase 1): EXP from CTD PMID:29434186
- TRPM7 (transient receptor potential cation channel subfamily M member 7): EXP from CTD PMID:24291744
- UNC45B (unc-45 myosin chaperone B): EXP from CTD PMID:17189627
